# cellular response to diamide (GO:0072738)

Organism: Homo sapiens
Source: miEAA, GO Annotations indirect mature

microRNAs (4):
hsa-miR-26b-5p, hsa-miR-222-3p, hsa-let-7c-5p, hsa-miR-21-5p
